Disease: immunodeficiency 21
Species: Homo sapiens
Database: Alliance of Genome Resources disease annotations
Description: A primary immunodeficiency disease characterized by profoundly decreased or absent monocytes, B lymphocytes, natural killer (NK) lymphocytes, and circulating and tissue dendritic cells with normal or nearly normal T cell numbers that has material basis in heterozygous mutation in the GATA2 gene on chromosome 3q21.3.
Identifier: DOID:0111947
Synonyms: COMBINED IMMUNODEFICIENCY WITH SUSCEPTIBILITY TO MYCOBACTERIAL, VIRAL, AND FUNGAL INFECTIONS; DCML; dendritic cell, monocyte, B and NK lymphoid deficiency; DENDRITIC CELL, MONOCYTE, B LYMPHOCYTE, AND NATURAL KILLER LYMPHOCYTE DEFICIENCY; GATA2 deficiency; IMD21
Parent terms: is a autosomal dominant disease; is a primary immunodeficiency disease
Evidence codes: IAGP association of genotype and phenotype; IEP expression pattern

Associated genes (1):
- GATA2 (GATA binding protein 2): marker, IEP PMID:21670465 | implicated, IAGP
